protein autoubiquitination
Macaca mulatta, Gene Ontology annotations

The ubiquitination by a protein of one or more of its own amino acid residues, or residues on an identical protein. Ubiquitination occurs on the lysine residue by formation of an isopeptide crosslink.

Identifier: GO:0051865
Synonyms: protein auto-ubiquitination; protein auto-ubiquitinylation; protein autoubiquitinylation; protein self-ubiquitination; protein self-ubiquitinylation
Parent terms: is a protein ubiquitination
Aspect: biological process
Evidence codes: IBA biological aspect of ancestor; IEA electronic annotation; ISS sequence or structural similarity

Genes annotated directly (5):
- BRCA1 (BRCA1 DNA repair associated): involved in, IEA; ISS
- MARCHF7 (membrane associated ring-CH-type finger 7): involved in, IBA; IEA
- UBE3D (ubiquitin protein ligase E3D): involved in, IEA; IBA
- RNF186 (ring finger protein 186): involved in, IBA; IEA
- TRIM37 (tripartite motif containing 37): involved in, IBA; IEA

Genes annotated directly: involved in, IEA (48):
TRIM58, RAG1, RNF122, MARCHF5, RNF112, UHRF2, SH3RF1, AMFR, RNF141, LTN1, TRIM68, UBE2D3, LRSAM1, ITCH, MDM2, NFX1, CNOT4, RNFT1, RNF10, UBE2T, TRIM21, PRKN, UHRF1, TRAF2, UBE2D2,
RNF208, SH3RF3, SH3RF2, OBI1, RNF183, RNF115, TRAF6, RNF19B, RNF187, TRIM13, UBE2B, TRIM71, RNF146, DTX3L, CUL3, TRIM11, ERCC8, RNF41, TRIM17, BFAR, WWP2, UBE3A, RNF181
